Disease: Classic multiminicore myopathy
Species: Homo sapiens
Database: Orphanet rare diseases and associated genes
Identifier: ORPHA:324604
Parent terms: is a Multiminicore myopathy

Associated genes (3):
- MYH7 (myosin heavy chain 7): disease-causing germline mutation(s), PMID:22784669
- SELENON (selenoprotein N): disease-causing germline mutation(s), PMID:12192640
- TTN (titin): disease-causing germline mutation(s) (loss of function), PMID:24105469
